PER1 (period circadian regulator 1)
Homo sapiens, TFLink, small- and large-scale evidence

Targets (26):
- BAX (BCL2 associated X, apoptosis regulator)
- BCL2 (BCL2 apoptosis regulator)
- EEF1A1 (eukaryotic translation elongation factor 1 alpha 1)
- EIF4A2 (eukaryotic translation initiation factor 4A2)
- FST (follistatin)
- H3C1 (H3 clustered histone 1)
- HNRNPH1 (heterogeneous nuclear ribonucleoprotein H1)
- HNRNPK (heterogeneous nuclear ribonucleoprotein K)
- MRPS30 (mitochondrial ribosomal protein S30)
- NTS (neurotensin)
- PNRC2 (proline rich nuclear receptor coactivator 2)
- RABGGTB (Rab geranylgeranyltransferase subunit beta)
- RBM39 (RNA binding motif protein 39)
- RPL12 (ribosomal protein L12)
- RPL17 (ribosomal protein L17)
- RPL21 (ribosomal protein L21)
- RPL3 (ribosomal protein L3)
- RPL34 (ribosomal protein L34)
- SFPQ (splicing factor proline and glutamine rich)
- SGK1 (serum/glucocorticoid regulated kinase 1)
- SLC38A2 (solute carrier family 38 member 2)
- SLC5A1 (solute carrier family 5 member 1)
- SNRPG (small nuclear ribonucleoprotein polypeptide G)
- SRSF1 (serine and arginine rich splicing factor 1)
- VPS52 (VPS52 subunit of GARP complex)
- ZNF773 (zinc finger protein 773)
